# Hemopericardium MP:0005244

Organism: Mus musculus
Source: Enrichr library MGI Mammalian Phenotype Level 4 2024
Set type: genes associated with a phenotype
Resource: http://www.informatics.jax.org/

Genes (44):
Tgfbr2, Cpt2, Actn4, Cyp11a1, Flt4, Ssr2, Pkd1, Itgb8, F2r, Tgfbr1, Rheb, Lats2, Commd9, Tdg, Hacd2, Jup, Fbn1, Cxadr, Adamts3, Wasf2, Tmsb4x, Hspg2, Braf, Pkp2, Naca,
Hand1, Tcf21, Ankrd17, BIRC8, Runx1, Prmt7, Dsg2, Hopx, Rtel1, Ccm2, Wt1, Gab1, Myh10, T, Heg1, F2, Lpar4, Casp8, Cbfb
